Organism: Homo sapiens
Source: Enrichr library GO Biological Process 2026
Set type: genes annotated to a Gene Ontology biological process
Resource: http://www.geneontology.org/

Genes (34):
- ACAT1 (acetyl-CoA acetyltransferase 1)
- ACLY (ATP citrate lyase)
- ACOT1 (acyl-CoA thioesterase 1)
- ACOT11 (acyl-CoA thioesterase 11)
- ACOT12 (acyl-CoA thioesterase 12)
- ACOT2 (acyl-CoA thioesterase 2)
- ACOT4 (acyl-CoA thioesterase 4)
- ACOT6 (acyl-CoA thioesterase 6)
- ACOT7 (acyl-CoA thioesterase 7)
- ACOT8 (acyl-CoA thioesterase 8)
- ACOT9 (acyl-CoA thioesterase 9)
- ACSF2 (acyl-CoA synthetase family member 2)
- ACSL6 (acyl-CoA synthetase long chain family member 6)
- ACSM1 (acyl-CoA synthetase medium chain family member 1)
- ACSM2A (acyl-CoA synthetase medium chain family member 2A)
- ACSM2B (acyl-CoA synthetase medium chain family member 2B)
- ACSM3 (acyl-CoA synthetase medium chain family member 3)
- ACSM4 (acyl-CoA synthetase medium chain family member 4)
- ACSM5 (acyl-CoA synthetase medium chain family member 5)
- ACSM6 (acyl-CoA synthetase medium chain family member 6)
- BAAT (bile acid-CoA:amino acid N-acyltransferase)
- CROT (carnitine O-octanoyltransferase)
- DCK (deoxycytidine kinase)
- GLYAT (glycine-N-acyltransferase)
- GPAT4 (glycerol-3-phosphate acyltransferase 4)
- MLYCD (malonyl-CoA decarboxylase)
- NME1 (NME/NM23 nucleoside diphosphate kinase 1)
- NME6 (NME/NM23 nucleoside diphosphate kinase 6)
- NUDT14 (nudix hydrolase 14)
- NUDT15 (nudix hydrolase 15)
- NUDT5 (nudix hydrolase 5)
- OXSM (3-oxoacyl-ACP synthase, mitochondrial)
- PARG (poly(ADP-ribose) glycohydrolase)
- REXO2 (RNA exonuclease 2)

Gene set: Nucleoside Phosphate Metabolic Process (GO:0006753)
